ZKSCAN1 (Homo sapiens): relations recorded in curated interaction databases

ZKSCAN1 interacts with APBA3 (IntAct/BioGRID) [PMID 28514442, 33961781]; APP (BioGRID) [PMID 21832049]; CALM1 (BioGRID) [PMID 33961781]; CALM2 (BioGRID) [PMID 33961781]; CALM3 (BioGRID) [PMID 33961781]; CEP250 (BioGRID) [PMID 23443559]; CEP72 (IntAct/BioGRID) [PMID 28514442, 33961781]; CHD3 (BioGRID) [PMID 28977666]; CHD4 (BioGRID) [PMID 28977666]; CUL3 (BioGRID) [PMID 35563538]; DCTN1 (BioGRID) [PMID 33961781]; ESR1 (IntAct/BioGRID) [PMID 31527615]; FBXW11 (BioGRID) [PMID 25515538]; GRHL1 (IntAct) [PMID 35013237]; KLF8 (IntAct/BioGRID) [PMID 35140242]; L3MBTL1 (IntAct/BioGRID) [PMID 24981860]; LDHD (IntAct/BioGRID) [PMID 26496610]; LMNA (IntAct/BioGRID) [PMID 29568061, 33961781]; MAPK7 (IntAct/BioGRID) [PMID 32296183]; MATR3 (IntAct/BioGRID) [PMID 30021884]; MLF2 (BioGRID) [PMID 24981860]; MZF1 (BioGRID) [PMID 33961781]; NOTCH2 (BioGRID) [PMID 33961781]; NTRK1 (BioGRID) [PMID 25921289]; OPTN (IntAct) [PMID 32814053].
ZKSCAN1 interacts with PCGF6 (BioGRID) [PMID 26186194]; PELO (BioGRID) [PMID 24981860]; PGBD1 (IntAct/BioGRID) [PMID 28514442]; PRKG1 (IntAct/BioGRID) [PMID 28514442, 33961781]; PRKN (BioGRID) [PMID 35509820]; PRNP (BioGRID) [PMID 36543142]; PSME3 (IntAct/BioGRID) [PMID 26186194, 28514442, 33961781]; RFPL4B (IntAct/BioGRID) [PMID 26186194, 28514442, 33961781]; RNF4 (BioGRID) [PMID 29180619]; SCAND1 (BioGRID) [PMID 33961781]; SEC16A (IntAct/BioGRID) [PMID 26496610]; SENP3 (BioGRID) [PMID 33961781]; STX12 (IntAct/BioGRID) [PMID 26186194, 28514442, 33961781]; STX7 (IntAct/BioGRID) [PMID 26186194, 28514442, 33961781]; TEX19 (BioGRID) [PMID 33961781]; TIPRL (BioGRID) [PMID 24981860]; TNFRSF19 (IntAct/BioGRID) [PMID 28514442]; UBE2O (BioGRID) [PMID 34921745]; VIRMA (BioGRID) [PMID 29507755]; VWCE (IntAct/BioGRID) [PMID 28514442]; ZCCHC7 (IntAct/BioGRID) [PMID 28514442]; ZKSCAN4 (IntAct/BioGRID) [PMID 28514442, 33961781]; ZKSCAN8 (BioGRID) [PMID 33961781]; ZMYM2 (BioGRID) [PMID 32891193]; ZNF146 (BioGRID) [PMID 24981860].
ZKSCAN1 interacts with ZNF174 (BioGRID) [PMID 33961781]; ZNF213 (BioGRID) [PMID 33961781]; ZNF232 (IntAct/BioGRID) [PMID 28514442, 33961781]; ZNF24 (IntAct/BioGRID) [PMID 28514442, 33961781]; ZNF397 (IntAct/BioGRID) [PMID 26186194, 28514442, 33961781]; ZNF444 (BioGRID) [PMID 33961781]; ZNF446 (BioGRID) [PMID 33961781]; ZNF483 (IntAct/BioGRID) [PMID 28514442, 33961781]; ZRANB1 (BioGRID) [PMID 35944360]; ZSCAN20 (IntAct/BioGRID) [PMID 26186194, 28514442, 33961781]; ZSCAN21 (BioGRID) [PMID 33961781]; ZSCAN23 (BioGRID) [PMID 33961781]; ZSCAN32 (IntAct/BioGRID) [PMID 25416956, 26186194, 28514442, 31515488, 33961781].